microRNA: rno-miR-16
Species: Rattus norvegicus
Database: miRecords validated targets

Validated targets (2):
- Arl2 (ARF like GTPase 2): PMID 20007690
- Bcl2 (BCL2, apoptosis regulator): PMID 19232449
